# atrial septum development

Organism: Homo sapiens
Source: Gene Ontology annotations
Aspect: biological process
Evidence codes: IEA electronic annotation; IMP mutant phenotype; ISS sequence or structural similarity

The progression of the atrial septum over time, from its initial formation to the mature structure.

Genes annotated directly (7):
- ANK2 (ankyrin 2): involved in, IMP PMID:18832177
- DAND5 (DAN domain BMP antagonist family member 5): involved in, ISS; IEA
- GJA5 (gap junction protein alpha 5): involved in, IMP PMID:22199024
- MDM4 (MDM4 regulator of p53): acts upstream of or within, ISS
- NPHP3 (nephrocystin 3): involved in, IMP PMID:18371931
- WNT11 (Wnt family member 11): involved in, IEA
- WNT5A (Wnt family member 5A): involved in, IEA

Further genes annotated to more specific terms (11):
ACVR1 BMPR2 GATA4 HEY2 ISL1 NKX2-5 NOTCH2 SOX4 TBX20 TGFB2 ZFPM1

Identifier: GO:0003283
Parent terms: is a cardiac septum development; part of cardiac atrium development
Child terms with annotated genes: septum primum development (4); septum secundum development (2); atrial septum morphogenesis (11)
